G protein-coupled receptor binding
Homo sapiens, Gene Ontology annotations

Binding to a G protein-coupled receptor.

Identifier: GO:0001664
Synonyms: G protein coupled receptor binding; G-protein coupled receptor binding
Parent terms: is a signaling receptor binding
Child terms with annotated genes: frizzled binding (41); smoothened binding (4); thyrotropin-releasing hormone receptor binding (3); opioid receptor binding (6); adenosine receptor binding (7); adrenergic receptor binding (16); adrenomedullin receptor binding (1); angiotensin receptor binding (8); bradykinin receptor binding (2); C5a anaphylatoxin chemotactic receptor binding (1); calcitonin receptor binding (2); cannabinoid receptor binding (1); endothelial differentiation G protein-coupled receptor binding (2); gastric inhibitory polypeptide receptor binding (2); ghrelin receptor binding (1); glucagon receptor binding (2); motilin receptor binding (1); G protein-coupled nucleotide receptor binding (1); G protein-coupled serotonin receptor binding (1); olfactory receptor binding (6); oxytocin receptor binding (1); parathyroid hormone receptor binding (1); prostanoid receptor binding (2); proteinase activated receptor binding (3); taste receptor binding (1); vasopressin receptor binding (2); G protein-coupled glutamate receptor binding (10); chemokine receptor binding (75); dopamine receptor binding (15); neuropeptide receptor binding (40)
Aspect: molecular function
Evidence codes: IBA biological aspect of ancestor; IDA direct assay; IEA electronic annotation; IPI physical interaction; ISS sequence or structural similarity; TAS traceable author statement

Genes annotated directly (48):
- ADORA1 (adenosine A1 receptor): enables, IEA; ISS PMID:11390975
- APP (amyloid beta precursor protein): enables, IPI with UniProtKB:O88536 PMID:11316806; IPI with FPR2 (occurs in microglial cell) PMID:11316806
- ARHGEF1 (Rho guanine nucleotide exchange factor 1): enables, IEA; IBA
- ARHGEF11 (Rho guanine nucleotide exchange factor 11): enables, IDA PMID:15755723; IEA; IBA
- ARHGEF12 (Rho guanine nucleotide exchange factor 12): enables, IDA PMID:15755723; IEA; IBA
- ARRB1 (arrestin beta 1): enables, IDA PMID:37209686; IDA PMID:38175886; IBA
- ARRB2 (arrestin beta 2): enables, IPI with CXCR4 PMID:10644702; IDA PMID:37209686; IDA PMID:38175886
- CORT (cortistatin): enables, IPI with MRGPRX2 PMID:12915402; IBA
- DNAJA1 (DnaJ heat shock protein family (Hsp40) member A1): enables, IPI with GPR37 PMID:12150907
- FCN1 (ficolin 1): enables, IPI with FFAR2 PMID:21037097
- FLNA (filamin A): enables, IPI with MAS1, ADRA1D, AGTR1, DRD3 PMID:26460884; IPI with UniProtKB:P25095 PMID:26460884
- FPR1 (formyl peptide receptor 1): enables, IDA PMID:10823817
- FYN (FYN proto-oncogene, Src family tyrosine kinase): enables, IPI with GPRC5B PMID:23169819; IEA
- GNA15 (G protein subunit alpha 15): enables, IDA (has input OPRL1; has input C3AR1; has input C5AR1) PMID:10571060; IEA
- GNAI1 (G protein subunit alpha i1): enables, ISS
- GPR15LG (G protein-coupled receptor 15 ligand): enables, IDA PMID:28900043; IDA PMID:28936214; IEA
- GPRASP2 (G protein-coupled receptor associated sorting protein 2): enables, IDA PMID:15086532; IBA
- GPRC5B (G protein-coupled receptor class C group 5 member B): enables, ISS
- HBA1 (hemoglobin subunit alpha 1): enables, IDA (has input CNR1; negatively regulates cannabinoid signaling pathway) PMID:18077343
- HSPA1A (heat shock protein family A (Hsp70) member 1A): enables, IDA (has input GPR37) PMID:12150907; IEA
- HSPA1B (heat shock protein family A (Hsp70) member 1B): enables, IDA (has input GPR37) PMID:12150907; IEA
- HSPA8 (heat shock protein family A (Hsp70) member 8): enables, IPI with GPR37 PMID:12150907; IEA
- INSL3 (insulin like 3): enables, IPI with RXFP2 PMID:22654853
- ITGB4 (integrin subunit beta 4): enables, IPI with S1PR2 (occurs in endothelial cell; occurs in endothelial cell) PMID:24851274; IPI with S1PR3 (occurs in endothelial cell; occurs in endothelial cell) PMID:24851274
- MARCO (macrophage receptor with collagenous structure): enables, IPI with FPR2 PMID:20141570; ISS (occurs in astrocyte; occurs in membrane; occurs in microglial cell; occurs in membrane); IEA
- MT-RNR2 (mitochondrially encoded 16S RNA): enables, IPI with FPR3 PMID:15465011; IPI with FPR2 PMID:15465011
- NPB (neuropeptide B): enables, IEA; IBA
- NPW (neuropeptide W): enables, IEA; IBA
- PACRG (parkin coregulated): enables, IPI with GPR37 PMID:14532270
- PICK1 (protein interacting with PRKCA 1): enables, ISS
- POMC (proopiomelanocortin): enables, IDA PMID:19452503
- PPY (pancreatic polypeptide): enables, IPI with UniProtKB:P50391 PMID:7493937; IPI with UniProtKB:P50391 PMID:7592911; IEA
- PRKN (parkin RBR E3 ubiquitin protein ligase): enables, IPI with GPR37 PMID:12150907
- PROK2 (prokineticin 2): enables, TAS PMID:12728244
- PYY (peptide YY): enables, IPI with UniProtKB:P50391 PMID:7493937; IPI with UniProtKB:P50391 PMID:7592911
- RLN3 (relaxin 3): enables, IBA; IEA
- RSPO1 (R-spondin 1): enables, IPI with LGR5 PMID:21727895; IPI with LGR4 PMID:21727895; IPI with LGR6 PMID:21727895
- S1PR1 (sphingosine-1-phosphate receptor 1): enables, IPI with S1PR2 (occurs in endothelial cell; occurs in endothelial cell) PMID:24851274
- S1PR2 (sphingosine-1-phosphate receptor 2): enables, IPI with S1PR1 (occurs in endothelial cell; occurs in endothelial cell) PMID:24851274
- SAA1 (serum amyloid A1): enables, IDA PMID:9892621
- SCT (secretin): enables, IPI with SCTR PMID:7612008
- STUB1 (STIP1 homology and U-box containing protein 1): enables, IPI with GPR37 PMID:12150907
- TAFA5 (TAFA chemokine like family member 5): enables, IPI with S1PR2 PMID:29453251; IBA
- TUB (TUB bipartite transcription factor): enables, IDA PMID:28154160
- TULP3 (TUB like protein 3): enables, IDA PMID:28154160
- USP20 (ubiquitin specific peptidase 20): enables, IPI with ADRB2 PMID:19424180
- USP33 (ubiquitin specific peptidase 33): enables, IPI with ADRB2 PMID:19424180
- UTS2B (urotensin 2B): enables, IBA; IEA

Genes annotated directly: enables, IEA (14):
GNAQ NPFF DNAJC14 GNA14 GNA12 UCN2 QRFP SHANK1 UCN NPY GNA11 C5 ANAPC11 GNA13

Genes annotated directly: enables, IBA (5):
ARR3, GRK2, GRK3, INSL5, SAG

Further genes annotated to more specific terms (226):
ACE, ADA2, ADCYAP1, ADM, ADORA2A, ADRA2A, ADRA2C, ADRB1, AGRP, AGT, AGTR1, AKAP5, APELA, APLN, APLP1, ARAP1, ARRDC3, ASIP, AVP, AVPR1A, BAMBI, BBS1, BDKRB2, BICD1, C1QBP,
C3, CALCA, CALCB, CALM3, CAV2, CCDC88C, CCKBR, CCL1, CCL11, CCL13, CCL14, CCL15, CCL16, CCL17, CCL18, CCL19, CCL2, CCL20, CCL21, CCL22, CCL23, CCL24, CCL25, CCL26, CCL27,
CCL28, CCL3, CCL3L1, CCL4, CCL4L1, CCL5, CCL7, CCL8, CCR2, CCRL2, CKLF, CLIC6, CMTM1, CNIH4, CNRIP1, CREB3, CRH, CTHRC1, CX3CL1, CX3CR1, CXCL1, CXCL10, CXCL11, CXCL12, CXCL13,
CXCL14, CXCL16, CXCL17, CXCL2, CXCL3, CXCL5, CXCL6, CXCL8, CXCL9, DEFB1, DEFB103A, DEFB106A, DEFB109B, DEFB110, DEFB114, DEFB130A, DEFB130B, DEFB133, DEFB4A, DLG4, DVL1, DVL1P1, DVL2, DVL3, EDN1,
EDN2, EDN3, EDNRB, FEM1A, FZD1, FZD7, GAL, GCG, GHRH, GHRL, GIP, GNAO1, GNAS, GOPC, GPHA2, GPHB5, GRIA1, GRM5, HCRT, HOMER1, HOMER2, HOMER3, IL2, ITCH, JAK1,
JAK2, KISS1, LRP6, MAGI2, MAGI3, MLN, MRAP, MRAP2, MSMP, MYOC, NARS1, NDP, NECAB2, NEDD4, NES, NHERF1, NHERF2, NMB, NMU, NPFFR2, NPPA, NTS, OXT, P2RY1, P2RY2,
PALM, PDCD6IP, PDE4D, PDYN, PENK, PF4, PF4V1, PHB1, PMCH, PMCHL1, PMCHL2, PNOC, PPBP, PPP1R9B, PRLH, PRNP, PSMC5, PTCH1, PTCH2, PTGER1, PTH, PYY3, RALA, RAPGEF2, REEP1,
REEP2, RNF43, RPGRIP1L, RSPO3, RTP1, RTP2, RTP3, RTP4, RTP5, RYK, S100A14, SDCBP, SFRP1, SNX5, SPX, STAT3, TAC1, TAC3, TAC4, TFF2, TMED2, TSNAX, UCHL1, UCN3, USP4,
VIP, VPS35, WNT1, WNT10A, WNT10B, WNT11, WNT16, WNT2, WNT2B, WNT3, WNT3A, WNT4, WNT5A, WNT5B, WNT6, WNT7A, WNT7B, WNT8A, WNT8B, WNT9A, WNT9B, XCL1, XCL2, YARS1, ZBTB16,
ZNRF3
